RP11-442H21.2
Homo sapiens, miEAA, NPInter precursor

microRNAs (4):
hsa-mir-122, hsa-mir-148a, hsa-mir-148b, hsa-mir-210
